Organism: Homo sapiens
Source: GenCC gene-disease validity submissions

Genes (1):
- ARHGDIA (Rho GDP dissociation inhibitor alpha): moderate (autosomal recessive, Ambry Genetics); moderate (autosomal recessive, ClinGen) PMID:19029984 PMID:23434736; strong (autosomal recessive, Labcorp Genetics (formerly Invitae)) PMID:251064 PMID:10498891; strong (autosomal recessive, PanelApp Australia) PMID:23867502 PMID:35060086

Disease: nephrotic syndrome, type 8
Identifier: MONDO:0014099
